Neuronal System
Homo sapiens, miEAA, miRPathDB Reactome mature

microRNAs (18):
hsa-miR-382-3p hsa-miR-212-3p hsa-miR-6074 hsa-miR-3186-3p hsa-miR-4670-5p hsa-miR-143-3p hsa-miR-585-3p hsa-miR-30e-3p hsa-miR-9-3p hsa-miR-4639-5p hsa-miR-1268b hsa-miR-1908-3p hsa-miR-30d-3p hsa-miR-6803-3p hsa-miR-4655-3p hsa-miR-1268a hsa-miR-4665-3p hsa-miR-30a-3p
